Organism: Xenopus tropicalis
Source: Gene Ontology annotations
Aspect: molecular function
Evidence codes: IEA electronic annotation

Genes annotated directly (1):
- notum (notum, palmitoleoyl-protein carboxylesterase): enables, IEA

GO term: palmitoleyl hydrolase activity
Catalysis of a hydrolase reaction that removes a palmitoleyl moiety, a 16-carbon monounsaturated fatty acid (C16:1), from some substrate.
Identifier: GO:1990699
Parent terms: is a carboxylic ester hydrolase activity
